Organism: Homo sapiens
Source: Enrichr library DisGeNET
Set type: genes associated with a disease
Resource: https://www.disgenet.org

Genes (34):
- ADGRV1 (adhesion G protein-coupled receptor V1)
- CDH23 (cadherin related 23)
- CEP78 (centrosomal protein 78)
- CIB2 (calcium and integrin binding family member 2)
- CLRN1 (clarin 1)
- GH1 (growth hormone 1)
- HARS1 (histidyl-tRNA synthetase 1)
- IGF1 (insulin like growth factor 1)
- MT-CO1 (mitochondrially encoded cytochrome c oxidase I)
- MT-CO2 (mitochondrially encoded cytochrome c oxidase II)
- MT-CO3 (mitochondrially encoded cytochrome c oxidase III)
- MT-CYB (mitochondrially encoded cytochrome b)
- MT-ND1 (mitochondrially encoded NADH dehydrogenase 1)
- MT-ND4 (mitochondrially encoded NADH dehydrogenase 4)
- MT-ND5 (mitochondrially encoded NADH dehydrogenase 5)
- MT-ND6 (mitochondrially encoded NADH dehydrogenase 6)
- MT-TC (mitochondrially encoded tRNA cysteine)
- MT-TF (mitochondrially encoded tRNA phenylalanine)
- MT-TH (mitochondrially encoded tRNA histidine)
- MT-TK (mitochondrially encoded tRNA lysine)
- MT-TL1 (mitochondrially encoded tRNA leucine 1 (UUA/G))
- MT-TQ (mitochondrially encoded tRNA glutamine)
- MT-TS1 (mitochondrially encoded tRNA serine 1 (UCN))
- MT-TS2 (mitochondrially encoded tRNA serine 2 (AGU/C))
- MT-TV (mitochondrially encoded tRNA valine)
- MT-TW (mitochondrially encoded tRNA tryptophan)
- MYO7A (myosin VIIA)
- PCDH15 (protocadherin related 15)
- PDZD7 (PDZ domain containing 7)
- PRL (prolactin)
- USH1C (USH1 protein network component harmonin)
- USH1G (USH1 protein network component sans)
- USH2A (usherin)
- WHRN (whirlin)

Set: Hemianopsia
